Organism: Rattus norvegicus
Source: Alliance of Genome Resources disease annotations
Evidence codes: IEA electronic annotation

Associated genes (1):
- Pex19 (peroxisomal biogenesis factor 19): implicated via orthology, IEA based on PEX19 (Hsa), Pex19 (Dme)

Disease: peroxisome biogenesis disorder 12A
A Zellweger syndrome that has material basis in homozygous mutation in the PEX19 gene on chromosome 1q23.
Identifier: DOID:0080486
Synonyms: PBD12A; peroxisome biogenesis disorder 12A (Zellweger)
Parent terms: is a peroxisomal biogenesis disorder; is a Zellweger syndrome
